# CTCF (CCCTC-binding factor)

Organism: Homo sapiens
Source: ChEA3 tissue library, heart
Content: genes co-expressed with the factor in samples of this tissue

Co-expressed genes (300):
SP1 NEMP1 SMC1A POLE SAP130 CPAP BAZ1B MCM8 SENP1 CSE1L THRAP3 RBM12 CSNK2A2 RFWD3 PRIM1 CIT ATP6V0A2 SIN3A NUP153 SRSF2 RFC5 GINS1 CASP2 RFC3 TTI1
RRM2 DROSHA ZBTB39 ZNF134 SMC3 SNX5 PHF12 SCAF4 EZH2 PAXIP1 POLD3 NUP155 SFPQ CRKL HEATR6 CDC25A RAD54L2 BRAP CDC6 NUP50 BCL9 KIF4A SRSF7 CTNND1 EXO1
FUBP1 DTL ARHGAP19 NUP160 SKA1 KHDRBS1 NCAPH MCM10 ZNF93 DDX18 FANCD2 LSM14A RPL6 XPO7 BRPF3 ZNF532 ESPL1 MASTL DCLRE1B SRSF3 BTF3L4 ALG8 PRPF8 ZNF318 ZSCAN25
PRPF38A TBP TTLL4 HMGXB4 STIL ZNF195 DDX55 POLR2D FBXO5 TIMELESS HASPIN CHD8 DDIAS ZNF592 CPSF6 PROM1 CCDC77 MCM6 WBP11 STOX1 XRCC5 H2AZ1 CKAP5 ALDH7A1 USP7
PNN JADE3 SNRNP200 YWHAE CHAF1B BRD8 KIF23 RNF34 CEP72 CDC45 MED1 CCNJ POLA2 SECISBP2 STK35 NUP188 NCOA5 RAD51AP1 MED12 TLK2 FANCA NUP214 CBX5 CELF1 LYPD6
PSMC3IP MIS12 ZNF202 ZNF207 CHEK1 USP42 TOPBP1 POGK RNF38 C1orf226 CHAMP1 SMARCD1 TET3 NFYA RPRD2 KDM6A IPO9 PSPC1 LARP1 ANAPC7 KDM1A GPR19 SYNRG ZNF92 KANSL2
COPS7B SGPL1 SLC35B4 CDCA3 EXOSC10 ZSCAN21 ARID1A BLM HNRNPDL MGME1 ZNF473 PHACTR4 RRP1B NCOA6 PAICS ZMYND8 CNOT1 TCERG1 BUD13 SRRM1 LRIG3 FIRRM HTT EP400 CDCA7
MSH2 RBBP8 ARID2 ZBTB14 SLC16A9 CLK2 HNRNPUL1 YTHDF1 CCNB2 TRIM71 HNRNPR TIAM2 GINS2 PATZ1 NET1 ZIK1 SPDL1 SIMC1 CPSF3 HIC2 ASF1A FOLR1 POM121C ZC4H2 TJP1
LARS1 MSL2 U2SURP SLBP NRP2 CEP95 SUDS3 DUSP16 CSRP2 ZSCAN29 NR2C1 APEX1 RACGAP1 QSER1 BUB1B UMPS HJURP CPSF7 NEO1 SRSF6 CSRNP2 CTTNBP2 NDC1 KIF18A URB2
BMPER DCAKD PBX1 UNG SINHCAF UGT3A2 DDX11 EIF4G2 LAS1L DEPDC1B ATXN2 AAAS R3HDM1 ZNF35 NUCLEOLINP1 RP11-175P13.3 MTF2 KIF24 GLI3 NUP205 GATAD2B RSL1D1 VANGL2 SYT10 SENP2
SUPT20H C4orf46 FAM193A REST PCDH7 ARHGAP44 DCAF1 PAQR8 NOLC1 EPHB2 CAPRIN1 HIP1 CDC25C MED17 TCF20 CLN6 ST8SIA2 SALL1 MTOR SPIN1 FOXM1 CSPP1 PPP1R10 POLR3B AUNIP
FANCI CBX1 FAM234B LUC7L JAG1 MAP3K9 POM121 SKA3 PSTPIP2 NKX3-1 ACTL6A ZNF714 ORC1 ARHGAP32 NOS1AP DIDO1 PRDM1 CBLN2 RAN FAM89A CAMSAP1 EWSR1 VN1R81P POLR3C SMARCA4
